extracellular matrix-cell signaling
Rattus norvegicus, Gene Ontology annotations

Any process that mediates the transfer of information between the extracellular matrix and a cell.

Identifier: GO:0035426
Synonyms: cell-extracellular matrix signalling; extracellular matrix-cell signalling
Parent terms: is a cell communication; is a signaling
Child terms with annotated genes: regulation of branching involved in salivary gland morphogenesis by extracellular matrix-epithelial cell signaling (1)
Aspect: biological process
Evidence codes: IEA electronic annotation; ISO sequence orthology; ISS sequence or structural similarity

Genes annotated directly (5):
- Ndp (norrin cystine knot growth factor NDP): involved in, IEA; ISO
- Fzd4 (frizzled class receptor 4): involved in, IEA; ISO
- Lrp5 (LDL receptor related protein 5): involved in, IEA; ISO
- Cgnl1 (cingulin-like 1): acts upstream of or within, ISO
- Fer (FER tyrosine kinase): involved in, ISS; IEA; ISO

Further genes annotated to more specific terms (1):
- Ntn4 (netrin 4)
